# ceramide metabolic process

Organism: Canis lupus familiaris
Source: Gene Ontology annotations
Aspect: biological process
Evidence codes: IBA biological aspect of ancestor; IEA electronic annotation; ISS sequence or structural similarity

The chemical reactions and pathways involving ceramides, any N-acylated sphingoid.

Genes annotated directly (8):
- A0A8I3Q0K3: involved in, IBA
- A0A8I3NLS7: involved in, IBA
- ORMDL3 (ORMDL sphingolipid biosynthesis regulator 3): involved in, IBA; IEA
- ORMDL2 (ORMDL sphingolipid biosynthesis regulator 2): involved in, IBA; IEA
- PLA2G15 (phospholipase A2 group XV): involved in, ISS; IEA
- A0A8I3QII0: involved in, IBA
- CLN8 (CLN8 transmembrane ER and ERGIC protein): involved in, ISS
- ORMDL1 (ORMDL sphingolipid biosynthesis regulator 1): involved in, IBA; IEA

Genes annotated directly: involved in, IEA (10):
ACER1 ACER2 ACER3 CERK FUT7 PLPP3 SGPL1 SMPD2 ST6GALNAC6 TM9SF2

Further genes annotated to more specific terms (59):
- AGK (acylglycerol kinase)
- ALOX12B (arachidonate 12-lipoxygenase, 12R type)
- ALOXE3 (arachidonate lipoxygenase 3)
- ASAH1 (N-acylsphingosine amidohydrolase 1)
- ASAH2 (N-acylsphingosine amidohydrolase 2)
- B3GALT2 (beta-1,3-galactosyltransferase 2)
- B3GALT4 (beta-1,3-galactosyltransferase 4)
- B4GALNT1 (beta-1,4-N-acetyl-galactosaminyltransferase 1)
- B4GALT3 (beta-1,4-galactosyltransferase 3)
- B4GALT4 (beta-1,4-galactosyltransferase 4)
- B4GALT5 (beta-1,4-galactosyltransferase 5)
- CERS1 (ceramide synthase 1)
- CERS2 (ceramide synthase 2)
- CERS3 (ceramide synthase 3)
- CERS4 (ceramide synthase 4)
- CERS5 (ceramide synthase 5)
- CERS6 (ceramide synthase 6)
- CLN6 (CLN6 transmembrane ER protein)
- CYP4F22 (cytochrome P450 family 4 subfamily F member 22)
- DEGS1 (delta 4-desaturase, sphingolipid 1)
- DEGS2 (delta 4-desaturase, sphingolipid 2)
- ELOVL1 (ELOVL fatty acid elongase 1)
- FA2H (fatty acid 2-hydroxylase)
- GALC (galactosylceramidase)
- GBA1 (glucosylceramidase beta 1)
- GBA2 (glucosylceramidase beta 2)
- GBA3 (glucosylceramidase beta 3)
- GLB1 (galactosidase beta 1)
- GM2A (ganglioside GM2 activator)
- HEXA (hexosaminidase subunit alpha)
- HEXB (hexosaminidase subunit beta)
- KDSR (3-ketodihydrosphingosine reductase)
- NEU1 (neuraminidase 1)
- NEU2 (neuraminidase 2)
- NEU3 (neuraminidase 3)
- NEU4 (neuraminidase 4)
- PNPLA1 (patatin like phospholipase domain containing 1)
- SAMD8 (sterile alpha motif domain containing 8)
- SGMS1 (sphingomyelin synthase 1)
- SGMS2 (sphingomyelin synthase 2)
- SMPD1 (sphingomyelin phosphodiesterase 1)
- SMPD4 (sphingomyelin phosphodiesterase 4)
- SMPD5 (sphingomyelin phosphodiesterase 5)
- SPTLC1 (serine palmitoyltransferase long chain base subunit 1)
- SPTLC2 (serine palmitoyltransferase long chain base subunit 2)
- SPTLC3 (serine palmitoyltransferase long chain base subunit 3)
- SPTSSA (serine palmitoyltransferase small subunit A)
- ST3GAL1 (ST3 beta-galactoside alpha-2,3-sialyltransferase 1)
- ST3GAL2 (ST3 beta-galactoside alpha-2,3-sialyltransferase 2)
- ST6GALNAC3 (ST6 N-acetylgalactosaminide alpha-2,6-sialyltransferase 3)
- ST6GALNAC4 (ST6 N-acetylgalactosaminide alpha-2,6-sialyltransferase 4)
- ST6GALNAC5 (ST6 N-acetylgalactosaminide alpha-2,6-sialyltransferase 5)
- ST8SIA2 (ST8 alpha-N-acetyl-neuraminide alpha-2,8-sialyltransferase 2)
- ST8SIA3 (ST8 alpha-N-acetyl-neuraminide alpha-2,8-sialyltransferase 3)
- ST8SIA4 (ST8 alpha-N-acetyl-neuraminide alpha-2,8-sialyltransferase 4)
- ST8SIA6 (ST8 alpha-N-acetyl-neuraminide alpha-2,8-sialyltransferase 6)
- TLCD3B (TLC domain containing 3B)
- UGCG (UDP-glucose ceramide glucosyltransferase)
- UGT8 (UDP glycosyltransferase 8)

Identifier: GO:0006672
Synonyms: ceramide metabolism
Parent terms: is a sphingolipid metabolic process
Child terms with annotated genes: ganglioside metabolic process (22); glycosylceramide metabolic process (11); ceramide biosynthetic process (47); ceramide catabolic process (16)
